# Coxa valga

Organism: Homo sapiens
Source: Human Phenotype Ontology gene annotations

Coxa valga is a deformity of the hip in which the angle between the femoral shaft and the femoral neck is increased compared to age-adjusted values (about 150 degrees in newborns gradually reducing to 120-130 degrees in adults).

Genes with this phenotype in their diseases (82):
- ABCC9 (ATP binding cassette subfamily C member 9): Cantú syndrome (ORPHA:1517, very frequent); hypertrichotic osteochondrodysplasia Cantu type (OMIM:239850)
- ADAMTSL2 (ADAMTS like 2): geleophysic dysplasia 1 (OMIM:231050)
- AFF3 (ALF transcription elongation factor 3): KINSSHIP syndrome (OMIM:619297, 7/18)
- ARCN1 (archain 1 coat protein complex I subunit delta): short stature, rhizomelic, with microcephaly, micrognathia, and developmental delay (OMIM:617164, 1/4)
- ARID1B (AT-rich interaction domain 1B): Coffin-Siris syndrome 1 (OMIM:135900)
- ATP7A (ATPase copper transporting alpha): occipital horn syndrome (OMIM:304150); Occipital horn syndrome (ORPHA:198, occasional)
- ATRX (ATRX chromatin remodeler): alpha-thalassemia/impaired intellectual development syndrome, X-linked (OMIM:301040)
- B3GALT6 (beta-1,3-galactosyltransferase 6): spondyloepimetaphyseal dysplasia with joint laxity, type 1, with or without fractures (OMIM:271640)
- B4GALT7 (beta-1,4-galactosyltransferase 7): Ehlers-Danlos syndrome, spondylodysplastic type, 1 (OMIM:130070)
- BCR (BCR activator of RhoGEF and GTPase): Distal 22q11.2 microdeletion syndrome (ORPHA:261330, occasional)
- BGN (biglycan): X-linked spondyloepimetaphyseal dysplasia (OMIM:300106)
- CANT1 (calcium activated nucleotidase 1): Desbuquois dysplasia 1 (OMIM:251450); Desbuquois syndrome (ORPHA:1425, frequent)
- CBFB (core-binding factor subunit beta): cleidocranial dysplasia 2 (OMIM:620099, 1/8)
- COG1 (component of oligomeric golgi complex 1): COG1-CDG (ORPHA:263508, occasional)
- COG4 (component of oligomeric golgi complex 4): microcephalic osteodysplastic dysplasia, Saul-Wilson type (OMIM:618150, 13/13)
- COG8 (component of oligomeric golgi complex 8): COG8-congenital disorder of glycosylation (OMIM:611182, 1/3)
- COL11A1 (collagen type XI alpha 1 chain): Marshall syndrome (OMIM:154780)
- COL2A1 (collagen type II alpha 1 chain): multiple epiphyseal dysplasia, Beighton type (OMIM:132450); spondyloepiphyseal dysplasia Stanescu type (OMIM:616583, 2/3)
- CRKL (CRK like proto-oncogene, adaptor protein): Distal 22q11.2 microdeletion syndrome (ORPHA:261330, occasional)
- CSGALNACT1 (chondroitin sulfate N-acetylgalactosaminyltransferase 1): Desbuquois syndrome (ORPHA:1425, frequent)
- DLK1 (delta like non-canonical Notch ligand 1): Kagami-Ogata syndrome due to paternal uniparental disomy of chromosome 14 (ORPHA:96334, occasional)
- DVL1 (dishevelled segment polarity protein 1): Autosomal dominant Robinow syndrome (ORPHA:3107, occasional)
- DVL3 (dishevelled segment polarity protein 3): Autosomal dominant Robinow syndrome (ORPHA:3107, occasional)
- EED (embryonic ectoderm development): Cohen-Gibson syndrome (OMIM:617561)
- EIF2AK3 (eukaryotic translation initiation factor 2 alpha kinase 3): Wolcott-Rallison syndrome (OMIM:226980)
- ENPP1 (ectonucleotide pyrophosphatase/phosphodiesterase 1): hypophosphatemic rickets, autosomal recessive, 2 (OMIM:613312, 1/5)
- ERCC6 (ERCC excision repair 6, chromatin remodeling factor): cerebrooculofacioskeletal syndrome 1 (OMIM:214150)
- EXT1 (exostosin glycosyltransferase 1): Multiple osteochondromas (ORPHA:321, occasional)
- EXT2 (exostosin glycosyltransferase 2): Multiple osteochondromas (ORPHA:321, occasional)
- EXTL3 (exostosin like glycosyltransferase 3): immunoskeletal dysplasia with neurodevelopmental abnormalities (OMIM:617425, 3/3)
- EZH2 (enhancer of zeste 2 polycomb repressive complex 2 subunit): Weaver syndrome (OMIM:277590)
- FAM177A1 (family with sequence similarity 177 member A1): neurodevelopmental disorder with white matter abnormalities and gait disturbance (OMIM:621152, 1/1)
- FBXO22 (F-box protein 22): Tayoun-Maawali syndrome (OMIM:621184, 2/15)
- FLNA (filamin A): frontometaphyseal dysplasia 1 (OMIM:305620); Melnick-Needles syndrome (ORPHA:2484, frequent); Melnick-Needles syndrome (OMIM:309350, 2/2); 1 more
- FUCA1 (alpha-L-fucosidase 1): fucosidosis (OMIM:230000)
- FZD2 (frizzled class receptor 2): Autosomal dominant Robinow syndrome (ORPHA:3107, occasional)
- GALNS (galactosamine (N-acetyl)-6-sulfatase): mucopolysaccharidosis type 4A (OMIM:253000)
- GJB2 (gap junction protein beta 2): KID syndrome (ORPHA:477, very rare)
- GJB6 (gap junction protein beta 6): KID syndrome (ORPHA:477, very rare)
- GLB1 (galactosidase beta 1): GM1 gangliosidosis type 2 (OMIM:230600); mucopolysaccharidosis type 4B (OMIM:253010)
- GLI3 (GLI family zinc finger 3): Isolated tibial hemimelia (ORPHA:93322, very rare)
- GNPTAB (N-acetylglucosamine-1-phosphate transferase subunits alpha and beta): mucolipidosis type II (OMIM:252500, 2/5)
- GTF2E2 (general transcription factor IIE subunit 2): trichothiodystrophy 6, nonphotosensitive (OMIM:616943, occasional)
- HNRNPH1 (heterogeneous nuclear ribonucleoprotein H1): neurodevelopmental disorder with craniofacial dysmorphism and skeletal defects (OMIM:620083, 1/1)
- HNRNPK (heterogeneous nuclear ribonucleoprotein K): Au-Kline syndrome (OMIM:616580, 1/2)
- HNRNPR (heterogeneous nuclear ribonucleoprotein R): neurodevelopmental disorder with dysmorphic facies and skeletal and brain abnormalities (OMIM:620073, 1/4)
- HSPG2 (heparan sulfate proteoglycan 2): Schwartz-Jampel syndrome type 1 (OMIM:255800); Schwartz-Jampel syndrome (ORPHA:800, frequent)
- IDUA (alpha-L-iduronidase): Hurler syndrome (OMIM:607014)
- IFIH1 (interferon induced with helicase C domain 1): Singleton-Merten syndrome 1 (OMIM:182250)
- KCNJ8 (potassium inwardly rectifying channel subfamily J member 8): Cantú syndrome (ORPHA:1517, very frequent)
- KDELR2 (KDEL endoplasmic reticulum protein retention receptor 2): osteogenesis imperfecta, type 21 (OMIM:619131, 1/6)
- LMNA (lamin A/C): mandibuloacral dysplasia with type A lipodystrophy (OMIM:248370, 1/1); Hutchinson-Gilford progeria syndrome (ORPHA:740, frequent)
- MAPK1 (mitogen-activated protein kinase 1): Distal 22q11.2 microdeletion syndrome (ORPHA:261330, occasional)
- MEG3 (maternally expressed 3): Kagami-Ogata syndrome due to paternal uniparental disomy of chromosome 14 (ORPHA:96334, occasional)
- MGAT2 (alpha-1,6-mannosyl-glycoprotein 2-beta-N-acetylglucosaminyltransferase): MGAT2-congenital disorder of glycosylation (OMIM:212066)
- NFIX (nuclear factor I X): Malan overgrowth syndrome (OMIM:614753, 2/5)
- NGLY1 (N-glycanase 1): Alacrimia-choreoathetosis-liver dysfunction syndrome (ORPHA:404454, occasional)
- NRCAM (neuronal cell adhesion molecule): neurodevelopmental disorder with neuromuscular and skeletal abnormalities (OMIM:619833, 1/9)
- ORC1 (origin recognition complex subunit 1): Meier-Gorlin syndrome 1 (OMIM:224690)
- OTUD5 (OTU deubiquitinase 5): multiple congenital anomalies-neurodevelopmental syndrome, X-linked (OMIM:301056, 1/10)
- PDE4D (phosphodiesterase 4D): Acrodysostosis (ORPHA:950, frequent)
- POP1 (POP1 ribonuclease P/MRP subunit): anauxetic dysplasia 2 (OMIM:617396, occasional)
- PRKAR1A (protein kinase cAMP-dependent type I regulatory subunit alpha): Acrodysostosis (ORPHA:950, frequent)
- RAB23 (RAB23, member RAS oncogene family): RAB23-related Carpenter syndrome (OMIM:201000)
- RBM8A (RNA binding motif protein 8A): Thrombocytopenia-absent radius syndrome (ORPHA:3320, frequent); thrombocytopenia-absent radius syndrome (OMIM:274000, frequent)
- RBSN (rabenosyn, RAB effector): Kariminejad neurodevelopmental syndrome (OMIM:620937, 1/1)
- RPS6KA3 (ribosomal protein S6 kinase A3): Coffin-Lowry syndrome (OMIM:303600)
- RTL1 (retrotransposon Gag like 1): Kagami-Ogata syndrome due to paternal uniparental disomy of chromosome 14 (ORPHA:96334, occasional)
- SHOX (SHOX homeobox): Leri-Weill dyschondrosteosis (OMIM:127300)
- SIL1 (SIL1 nucleotide exchange factor): Marinesco-Sjogren syndrome (OMIM:248800); Marinesco-Sjögren syndrome (ORPHA:559, frequent)
- SLC10A7 (solute carrier family 10 member 7): short stature, amelogenesis imperfecta, and skeletal dysplasia with scoliosis (OMIM:618363, 1/2)
- SLC12A2 (solute carrier family 12 member 2): Kilquist syndrome (OMIM:619080, 1/1)
- SLC2A10 (solute carrier family 2 member 10): Arterial tortuosity syndrome (ORPHA:3342, occasional)
- SLC35A2 (solute carrier family 35 member A2): SLC35A2-CDG (ORPHA:356961, occasional)
- SLC35B2 (solute carrier family 35 member B2): leukodystrophy, hypomyelinating, 26, with chondrodysplasia (OMIM:620269, 1/2)
- TGFB1 (transforming growth factor beta 1): Camurati-Engelmann disease (ORPHA:1328, occasional)
- TOMM7 (translocase of outer mitochondrial membrane 7): Garg-Mishra progeroid syndrome (OMIM:620601, 1/1)
- TRIP11 (thyroid hormone receptor interactor 11): Odontochondrodysplasia (ORPHA:166272, frequent)
- WNK3 (WNK lysine deficient protein kinase 3): Prieto syndrome (OMIM:309610)
- WNT5A (Wnt family member 5A): Autosomal dominant Robinow syndrome (ORPHA:3107, occasional)
- XYLT1 (xylosyltransferase 1): Desbuquois dysplasia 2 (OMIM:615777, occasional); XYLT1-CDG (ORPHA:370930, frequent); Desbuquois syndrome (ORPHA:1425, frequent)
- ZMPSTE24 (zinc metallopeptidase STE24): Hutchinson-Gilford progeria syndrome (ORPHA:740, frequent)

Genes in whose patients this phenotype was looked for and not seen (1):
- RNU6ATAC (RNA, U6atac small nuclear): Mendez-Johnson immunoneurologic syndrome (OMIM:621585, 0/1)

Further genes annotated to more specific terms (14):
CCDC47, COL9A1, COL9A2, COL9A3, FEM1B, JPH1, LMX1B, MAN2B1, RFC4, STXBP1, TGFB3, UBE3C, UFC1, WDR83OS

Identifier: HP:0002673
Synonyms: Valgus hip
Parent terms: is a Abnormal femoral neck morphology
Child terms with annotated genes: Bilateral coxa valga (17)
